Memory B cells, Immune_plus
Homo sapiens, ScType database

Tissue: Immune_plus

Expressed markers (22):
HLA-DQB1, PAX5, HLA-DQA1, TCL1A, CD24, PRDX4, SDC1, CD27, DERL3, IgD, VPREB3, MS4A1, IGLL5, FKBP11, SEC11C, CD19, CD79B, PTPRC, CD38, SSR4, CD79A, JCHAIN
